# UCUCGAA

Organism: Mus musculus
Source: miEAA, miRBase Seed family mature

microRNAs (1):
- mmu-miR-7223-3p
